Structure: basal ganglia (part 3 of 5)
Species: Mus musculus
Database: Alliance of Genome Resources curated wild-type expression
Identifier: EMAPA:32673
Parent terms: part of telencephalon
Child terms with annotated genes: amygdala (2333); pallidum (984); claustrum (28)
Aspect: anatomical structure

Genes expressed here, continued:
- Acsl3: (TS22, RNA in situ) PMID:14681479
- Alg8: (TS22, RNA in situ) PMID:14681479
- Chrm2: (TS28, RNA in situ) PMID:16602821
- Slc16a3: (TS28, RNA in situ) PMID:16602821
- Nkx2-4: (TS22, RNA in situ) PMID:14681479
- Arg2: (TS22, RNA in situ) PMID:14681479
- Polr2i: (TS22, RNA in situ) PMID:14681479
- Kcnj6: (TS22, RNA in situ) PMID:14681479
- Ms4a1: (TS28, RNA in situ) PMID:16602821
- Ccrl2: (TS28, RNA in situ) PMID:16602821
- Smpd3 (sphingomyelin phosphodiesterase 3, neutral): (TS22, RNA in situ) PMID:14681479
- Ercc4: (TS28, RNA in situ) PMID:16602821
- Nme2: (TS22, RNA in situ) PMID:14681479
- Gata1: (TS22, RNA in situ) PMID:14681479
- Islr2: (TS22, RNA in situ) PMID:14681479
- Elavl3: (TS28, RNA in situ) PMID:16602821
- Grhl1: (TS28, RNA in situ) PMID:16602821
- Camk2g: (TS28, RNA in situ) PMID:16602821; (TS22, RNA in situ) PMID:14681479
- Tm9sf4: (TS28, RNA in situ) PMID:16602821
- Cnnm2: (TS28, RNA in situ) PMID:16602821
- Ess2: (TS28, RNA in situ) PMID:16602821; (TS28, RT-PCR) PMID:14614146
- Entpd4: (TS28, RNA in situ) PMID:16602821; (TS22, RNA in situ) PMID:14681479
- Ptgs1 (prostaglandin-endoperoxide synthase 1): (TS22, RNA in situ) PMID:14681479
- Abcb8: (TS28, RNA in situ) PMID:16602821
- Arhgap5: (TS22, RNA in situ) PMID:14681479; (TS28, RNA in situ) PMID:16602821
- Hcrt: (TS28, RNA in situ) PMID:16602821
- Bcas2: (TS28, RNA in situ) PMID:16602821
- Atg5: (TS28, RNA in situ) PMID:16602821
- Bicd2: (TS28, RNA in situ) PMID:16602821
- Eef1a1: (TS28, RNA in situ) PMID:16602821
- Ywhaz: (TS28, RNA in situ) PMID:16602821
- Dguok: (TS28, RNA in situ) PMID:16602821
- Apba2: (TS22, RNA in situ) PMID:14681479
- Pafah1b2: (TS22, RNA in situ) PMID:14681479
- Trib2 (tribbles pseudokinase 2): (TS28, RNA in situ) PMID:16602821
- Igfbp5: (TS28, RNA in situ) PMID:16602821
- Elmo2: (TS28, RNA in situ) PMID:16602821
- Helz2: (TS22, RNA in situ) PMID:14681479
- Epb41: (TS28, RNA in situ) PMID:16602821
- Trp53bp2: (TS22, RNA in situ) PMID:14681479
- Polr2j: (TS22, RNA in situ) PMID:14681479
- Trpv5: (TS28, RNA in situ) PMID:16602821
- Acvr1b (activin A receptor, type 1B): (TS28, RNA in situ) PMID:16602821
- Adora2a: (TS28, RNA in situ) PMID:16602821
- Tsc22d1: (TS22, RNA in situ) PMID:14681479
- Cyp4f14: (TS22, RNA in situ) PMID:14681479
- G6pc3 (glucose 6 phosphatase, catalytic, 3): (TS22, RNA in situ) PMID:14681479
- Abcb1a: (TS28, RNA in situ) PMID:16602821
- Wnt6: (TS22, RNA in situ) PMID:14681479
- Prkn: (TS28, RNA in situ) PMID:16602821; (TS22, RNA in situ) PMID:14681479
- Tnni3: (TS22, RNA in situ) PMID:14681479
- Galk1: (TS22, RNA in situ) PMID:14681479
- Gstm2: (TS28, RNA in situ) PMID:16602821; (TS22, RNA in situ) PMID:14681479
- Jmjd7: (TS22, RNA in situ) PMID:14681479
- Pklr: (TS22, RNA in situ) PMID:14681479
- Hgf: (TS22, RNA in situ) PMID:14681479; (TS28, RNA in situ) PMID:16602821
- Srebf1: (TS22, RNA in situ) PMID:14681479
- Ackr4: (TS28, RNA in situ) PMID:16602821
- Thnsl1: (TS28, RNA in situ) PMID:16602821
- Ak3: (TS22, RNA in situ) PMID:14681479
- Avpr2: (TS28, RNA in situ) PMID:16602821
- Isl1: (TS26, RNA in situ) PMID:30635555; (TS22, RNA in situ) PMID:14681479
- Bmi1: (TS28, RNA in situ) PMID:16602821; (TS22, RNA in situ) PMID:14681479
- Ncam1: (TS28, RNA in situ) PMID:16602821
- Kat6b: (TS23, RNA in situ) PMID:14766340
- Vps72: (TS28, RNA in situ) PMID:16602821
- Spdef: (TS22, RNA in situ) PMID:14681479
- Art1: (TS22, RNA in situ) PMID:14681479
- Grin2a: (TS28, RNA in situ) PMID:16602821
- Sfn (stratifin): (TS22, RNA in situ) PMID:14681479
- Stmn4: (TS22, RNA in situ) PMID:14681479
- Als2: (TS28, RNA in situ) PMID:16602821
- Mdh1: (TS22, RNA in situ) PMID:14681479
- Slc30a10: (TS28, RNA in situ) PMID:16602821
- Cdh6: (TS28, RNA in situ) PMID:16602821; (TS22, RNA in situ) PMID:14681479
- Epha8: (TS22, RNA in situ) PMID:14681479; (TS28, RNA in situ) PMID:16602821
- Siah1b: (TS22, RNA in situ) PMID:14681479
- Ipo8: (TS28, RNA in situ) PMID:16602821
- Jam2: (TS22, RNA in situ) PMID:14681479
- Grin2c: (TS28, RNA in situ) PMID:16602821
- Gnao1: (TS22, RNA in situ) PMID:14681479
- Ca11: (TS22, RNA in situ) PMID:14681479
- Ppp1r9b: (TS28, RNA in situ) PMID:16602821
- Cdh19 (cadherin 19, type 2): (TS22, RNA in situ) PMID:14681479
- Dgkb: (TS28, RNA in situ) PMID:16602821
- Atic: (TS28, RNA in situ) PMID:16602821; (TS22, RNA in situ) PMID:14681479
- Lhx2: (TS28, RNA in situ) PMID:16602821; (TS22, RNA in situ) PMID:14681479
- Dppa3: (TS28, RNA in situ) PMID:16602821
- Plcz1: (TS22, RNA in situ) PMID:14681479
- P4hb (prolyl 4-hydroxylase, beta polypeptide): (TS22, RNA in situ) PMID:14681479
- Tnk2: (TS24, RNA in situ) PMID:16750431; (TS22, RNA in situ) PMID:16750431; 1 more
- Gldc: (TS28, RNA in situ) PMID:16602821; (TS22, RNA in situ) PMID:14681479
- Epha3: (TS23, RNA in situ) PMID:15892098; (TS24, RNA in situ) PMID:15892098; 3 more
- Trpv4: (TS28, RNA in situ) PMID:16602821
- Sema6d: (TS28, RNA in situ) PMID:16602821
- Fyn: (TS22, RNA in situ) PMID:14681479
- Ldb3: (TS22, RNA in situ) PMID:14681479
- Hsd3b4: (TS22, RNA in situ) PMID:14681479
- Pttg1ip: (TS22, RNA in situ) PMID:14681479
- Ascl1: (TS22, RNA in situ) PMID:14681479; (TS28, RNA in situ) PMID:16602821; 1 more
- Etv6: (TS22, RNA in situ) PMID:14681479; (TS28, RNA in situ) PMID:16602821
- Dbnl: (TS28, RNA in situ) PMID:16602821
- Ippk: (TS22, RNA in situ) PMID:14681479
- Rheb: (TS28, RNA in situ) PMID:16602821
- Prdx6b: (TS22, RNA in situ) PMID:14681479
- Gucy1b1: (TS22, RNA in situ) PMID:14681479
- Slitrk2: (TS28, RNA in situ) PMID:16602821
- Irx3 (Iroquois related homeobox 3): (TS28, RNA in situ) PMID:16602821
- Med26: (TS28, RNA in situ) PMID:16602821
- Usp27x: (TS28, RNA in situ) PMID:16602821
- Wnt9b: (TS22, RNA in situ) PMID:14681479
- Snrk: (TS28, RNA in situ) PMID:16602821
- Txnip: (TS22, RNA in situ) PMID:14681479
- Ccr6: (TS28, RNA in situ) PMID:16602821
- Twist1: (TS28, RNA in situ) PMID:16602821
- Col9a3: (TS28, RNA in situ) PMID:16602821
- Pld2: (TS22, RNA in situ) PMID:14681479
- Rasgrf1: (TS22, RNA in situ) PMID:14681479; (TS28, RNA in situ) PMID:16602821
- Il10rb (interleukin 10 receptor, beta): (TS22, RNA in situ) PMID:14681479
- Rnaseh1 (ribonuclease H1): (TS28, RNA in situ) PMID:16602821
- Btg4: (TS28, RNA in situ) PMID:16602821
- Gna12: (TS28, RNA in situ) PMID:16602821
- Hepacam: (TS22, RNA in situ) PMID:14681479
- Map3k14: (TS22, RNA in situ) PMID:14681479
- Nrp1 (neuropilin 1): (TS28, RNA in situ) PMID:16602821
- Scrt1: (TS28, RNA in situ) PMID:16602821
- Adamts5: (TS22, RNA in situ) PMID:14681479
- Nckap1: (TS28, RNA in situ) PMID:16602821
- Slc18a2: (TS22, RNA in situ) PMID:14681479
- Hes1: (TS28, RNA in situ) PMID:16602821
- Cpxm1: (TS22, RNA in situ) PMID:14681479
- Cxcr4: (TS28, RNA in situ) PMID:16602821
- Camk2d: (TS28, RNA in situ) PMID:16602821
- Acot7: (TS22, RNA in situ) PMID:14681479; (TS28, RNA in situ) PMID:16602821
- mt-Co3: (TS22, RNA in situ) PMID:14681479
- Chodl: (TS22, RNA in situ) PMID:14681479
- Rec8: (TS22, RNA in situ) PMID:14681479
- Ralgapb: (TS28, RNA in situ) PMID:16602821
- Serpinh1: (TS28, RNA in situ) PMID:16602821
- Ivd: (TS22, RNA in situ) PMID:14681479
- Chn1: (TS28, RNA in situ) PMID:16602821
- Cbr1: (TS22, RNA in situ) PMID:14681479
- Hoxa9: (TS28, RNA in situ) PMID:16602821
- Ext1: (TS22, RNA in situ) PMID:14681479
- Wdr13: (TS28, RNA in situ) PMID:16602821
- Abcf2: (TS22, RNA in situ) PMID:14681479
- Cpt1c: (TS22, RNA in situ) PMID:14681479; (TS28, RNA in situ) PMID:16602821
- Dlx5: (TS22, RNA in situ) PMID:14681479; (TS28, RNA in situ) PMID:16602821
- Grk3: (TS28, RNA in situ) PMID:16602821
- Zfyve19: (TS28, RNA in situ) PMID:16602821
- Rpp25: (TS22, RNA in situ) PMID:14681479
- Efna1: (TS28, RNA in situ) PMID:16602821; (TS22, RNA in situ) PMID:14681479
- Idh2: (TS22, RNA in situ) PMID:14681479
- Pck2: (TS22, RNA in situ) PMID:14681479
- Btf3l4: (TS22, RNA in situ) PMID:14681479
- Entpd1: (TS22, RNA in situ) PMID:14681479
- Eno1: (TS22, RNA in situ) PMID:14681479; (TS28, RNA in situ) PMID:16602821
- Cacna1s: (TS28, RNA in situ) PMID:16602821
- Tnrc6a (trinucleotide repeat containing 6a): (TS22, RNA in situ) PMID:14681479
- Reln: (TS28, RNA in situ) PMID:16602821; (TS22, RNA in situ) PMID:14681479; 1 more
- Runx1t1: (TS28, RNA in situ) PMID:16602821; (TS22, RNA in situ) PMID:14681479
- Arc: (TS28, RNA in situ) PMID:16602821
- Dcc: (TS28, RNA in situ) PMID:16602821
- Akt2: (TS28, RNA in situ) PMID:16602821
- Mars1: (TS22, RNA in situ) PMID:14681479
- B4galnt1: (TS22, RNA in situ) PMID:14681479
- Fah: (TS22, RNA in situ) PMID:14681479
- Bmpr1a: (TS22, RNA in situ) PMID:14681479; (TS28, RNA in situ) PMID:16602821
- Syp: (TS28, RNA in situ) PMID:16602821
- Kpna2: (TS22, RNA in situ) PMID:14681479
- Slc15a2: (TS22, RNA in situ) PMID:14681479
- Zfp462: (TS26, RNA in situ) PMID:17207666; (TS24, RNA in situ) PMID:17207666
- Mycn: (TS28, RNA in situ) PMID:16602821
- Dpyd: (TS22, RNA in situ) PMID:14681479
- Grin3b: (TS28, RNA in situ) PMID:16602821
- Tsc2: (TS28, RNA in situ) PMID:16602821
- Plxna1: (TS28, RNA in situ) PMID:16602821
- Sema3c: (TS28, RNA in situ) PMID:16602821; (TS22, RNA in situ) PMID:14681479
- Ophn1: (TS28, RNA in situ) PMID:16602821
- Oat (ornithine aminotransferase): (TS22, RNA in situ) PMID:14681479
- Abat: (TS22, RNA in situ) PMID:14681479
- Efnb3: (TS28, RNA in situ) PMID:16602821; (TS22, RNA in situ) PMID:14681479; 1 more
- Otx2: (TS22, RNA in situ) PMID:14681479; (TS28, RNA in situ) PMID:16602821
- Chrna2: (TS24, RNA in situ) PMID:25641263
- Meis1: (TS28, RNA in situ) PMID:16602821
- Acvr1: (TS28, RNA in situ) PMID:16602821
- Kcnh5: (TS28, RNA in situ) PMID:16602821
- Arhgap11a: (TS22, RNA in situ) PMID:14681479
- Ldhb: (TS22, RNA in situ) PMID:14681479
- Plxnb1: (TS22, RNA in situ) PMID:14681479
- Kcnj9 (potassium inwardly-rectifying channel, subfamily J, member 9): (TS28, RNA in situ) PMID:16602821
- Ets1: (TS22, RNA in situ) PMID:14681479
- Dnal4: (TS28, RNA in situ) PMID:16602821
- Cbfa2t2: (TS22, RNA in situ) PMID:14681479
- Uqcrb: (TS22, RNA in situ) PMID:14681479
- Phyh: (TS22, RNA in situ) PMID:14681479
- Tspan7: (TS28, RNA in situ) PMID:16602821
- Ndufb10: (TS22, RNA in situ) PMID:14681479
- Ces2g: (TS22, RNA in situ) PMID:14681479
- Chrm3: (TS28, RNA in situ) PMID:16602821; (TS22, RNA in situ) PMID:14681479
- Pld1: (TS22, RNA in situ) PMID:14681479
- Elmo1: (TS28, RNA in situ) PMID:16602821
- Nars1: (TS22, RNA in situ) PMID:14681479
- Stau1: (TS28, RNA in situ) PMID:16602821
- Pdxp: (TS22, RNA in situ) PMID:14681479
- Tubb4a: (TS22, RNA in situ) PMID:14681479
- Slc39a1: (TS22, RNA in situ) PMID:14681479
- Mau2: (TS22, RNA in situ) PMID:14681479
- Rgs9: (TS28, RNA in situ) PMID:16602821
- Cd200: (TS28, RNA in situ) PMID:16602821
- Lhx5 (LIM homeobox protein 5): (TS28, RNA in situ) PMID:16602821; (TS22, RNA in situ) PMID:14681479
- Fuca2: (TS22, RNA in situ) PMID:14681479
- Erc2 (ELKS/RAB6-interacting/CAST family member 2): (TS28, RNA in situ) PMID:16602821
- Chkb: (TS22, RNA in situ) PMID:14681479
- Acadm (acyl-Coenzyme A dehydrogenase, medium chain): (TS28, RNA in situ) PMID:16602821; (TS22, RNA in situ) PMID:14681479
- Tcf4: (TS22, RNA in situ) PMID:14681479
- Nsf: (TS28, RNA in situ) PMID:16602821; (TS22, RNA in situ) PMID:14681479
- Ttc28: (TS28, RNA in situ) PMID:16602821
- Ccnd2: (TS28, RNA in situ) PMID:16602821; (TS22, RNA in situ) PMID:14681479
- Gabrb2 (gamma-aminobutyric acid type A receptor subunit beta 2): (TS22, RNA in situ) PMID:14681479; (TS28, RNA in situ) PMID:16602821
- Trit1: (TS22, RNA in situ) PMID:14681479
- Neurod4: (TS28, RNA in situ) PMID:16602821
- Ebf2: (TS28, RNA in situ) PMID:16602821
- Gata2: (TS22, RNA in situ) PMID:14681479
- Suox: (TS22, RNA in situ) PMID:14681479
- Inka2: (TS24, RNA in situ) PMID:26292052
- Nts: (TS28, RNA in situ) PMID:16602821
- Fh1: (TS22, RNA in situ) PMID:14681479
- Atg4b: (TS28, RNA in situ) PMID:16602821
- Dusp2: (TS28, RNA in situ) PMID:16602821
- Rora: (TS22, RNA in situ) PMID:14681479; (TS28, RNA in situ) PMID:16602821
- Map2k4 (mitogen-activated protein kinase kinase 4): (TS22, RNA in situ) PMID:14681479
- Prps2: (TS28, RNA in situ) PMID:16602821
- Ptprg: (TS28, RNA in situ) PMID:16602821
- Tsc1: (TS28, RNA in situ) PMID:16602821
- Ndufa7: (TS22, RNA in situ) PMID:14681479
- Abcc4 (ATP-binding cassette, sub-family C member 4): (TS22, RNA in situ) PMID:14681479
- Pgam1: (TS22, RNA in situ) PMID:14681479
- Medag: (TS28, RNA in situ) PMID:16602821
- Dip2b: (TS28, RNA in situ) PMID:16602821
- Smarca5: (TS22, RNA in situ) PMID:14681479
- Cflar: (TS28, RNA in situ) PMID:16602821
- Zwint: (TS28, RNA in situ) PMID:16602821
- Prdx6: (TS22, RNA in situ) PMID:14681479
- Grm5: (TS28, RNA in situ) PMID:16602821
- Cln5: (TS28, RNA in situ) PMID:16602821
- Nrtn: (TS28, RNA in situ) PMID:16602821
- Htr5a: (TS28, RNA in situ) PMID:16602821
- Krt18: (TS28, RNA in situ) PMID:16602821
- Rcor2: (TS28, RNA in situ) PMID:16602821
- Fabp4: (TS28, RNA in situ) PMID:16602821
- Col6a1: (TS22, RNA in situ) PMID:14681479
- Foxd1: (TS28, RNA in situ) PMID:16602821
- Irx2: (TS22, RNA in situ) PMID:14681479
- Bcl2l1: (TS28, western) PMID:7753802
- Trpv3: (TS28, RNA in situ) PMID:16602821
- Bcl2l2: (TS28, RNA in situ) PMID:16602821
- Pacsin3: (TS28, RNA in situ) PMID:16602821
- Skil: (TS28, RNA in situ) PMID:16602821
- Abcg4: (TS22, RNA in situ) PMID:14681479
- Sall4: (TS28, RNA in situ) PMID:16602821
- Mthfd2: (TS22, RNA in situ) PMID:14681479
- Ppat: (TS22, RNA in situ) PMID:14681479
- Arid1b: (TS22, RNA in situ) PMID:14681479
- Cdca5: (TS22, RNA in situ) PMID:14681479
- Dock8: (TS28, RNA in situ) PMID:16602821
- Kitl: (TS22, RNA in situ) PMID:14681479
- Cxxc1 (CXXC finger protein 1): (TS28, RNA in situ) PMID:16602821
- Caml: (TS28, RNA in situ) PMID:16602821
- Rhbdl3: (TS28, RNA in situ) PMID:16602821
- Eno2: (TS28, RNA in situ) PMID:16602821; (TS22, RNA in situ) PMID:14681479
- Dock10: (TS28, RNA in situ) PMID:16602821
- Psmc3: (TS22, RNA in situ) PMID:14681479
- Mccc1: (TS22, RNA in situ) PMID:14681479
- Snhg8 (small nucleolar RNA host gene 8): (TS22, RNA in situ) PMID:14681479
- Meis2: (TS22, RNA in situ) PMID:14681479
- Gsta1: (TS22, RNA in situ) PMID:14681479
- Rps25: (TS28, RNA in situ) PMID:16602821
- Slc14a2 (solute carrier family 14 (urea transporter), member 2): (TS22, RNA in situ) PMID:14681479
- Zfp945: (TS28, RNA in situ) PMID:16602821
- Etv3: (TS28, RNA in situ) PMID:16602821
- Hdac2 (histone deacetylase 2): (TS28, RNA in situ) PMID:16602821
- Kcnip1: (TS28, RNA in situ) PMID:16112838
- Smad6: (TS28, RNA in situ) PMID:16602821
- Wdr46: (TS28, RNA in situ) PMID:16602821
- Ppp1cc: (TS28, RNA in situ) PMID:16602821
- Cstb: (TS22, RNA in situ) PMID:14681479
- Fgf18: (TS22, RNA in situ) PMID:14681479
- Atp5pf: (TS22, RNA in situ) PMID:14681479
- Dkk3: (TS22, RNA in situ) PMID:14681479
- Atp1b1: (TS28, RNA in situ) PMID:16602821; (TS22, RNA in situ) PMID:14681479
- Nbr1: (TS28, RNA in situ) PMID:16602821
- Slc38a10: (TS22, RNA in situ) PMID:14681479
- Atp6v1d: (TS22, RNA in situ) PMID:14681479
- Crtc2: (TS22, RNA in situ) PMID:14681479
- Chd7 (chromodomain helicase DNA binding protein 7): (TS28, RNA in situ) PMID:16602821
- Fezf2 (Fez family zinc finger 2): (TS28, RNA in situ) PMID:16602821
- Pank4: (TS22, RNA in situ) PMID:14681479
- Creb3l4 (cAMP responsive element binding protein 3-like 4): (TS28, RNA in situ) PMID:16602821
- Galk2: (TS22, RNA in situ) PMID:14681479
- Slc25a4 (solute carrier family 25 (mitochondrial carrier, adenine nucleotide translocator), member 4): (TS28, knock-in reporter) PMID:9207786
- Eif4ebp1 (eukaryotic translation initiation factor 4E binding protein 1): (TS28, RNA in situ) PMID:16602821
- Hsd3b9: (TS22, RNA in situ) PMID:14681479
- Dpm1: (TS22, RNA in situ) PMID:14681479
- Adcy2: (TS28, RNA in situ) PMID:16602821; (TS22, RNA in situ) PMID:14681479
- Atp5mc3: (TS22, RNA in situ) PMID:14681479
- Gabbr1: (TS28, RNA in situ) PMID:16602821
- Lrig3: (TS28, RNA in situ) PMID:16602821
- Map3k2: (TS22, RNA in situ) PMID:14681479; (TS28, RNA in situ) PMID:16602821
- Cemip2: (TS22, RNA in situ) PMID:14681479
- Rbms1: (TS28, RNA in situ) PMID:16602821
- Evx2: (TS28, RNA in situ) PMID:16602821
- Mapk1: (TS22, RNA in situ) PMID:14681479
- Mupc: (TS22, RNA in situ) PMID:14681479
- Wnt7a: (TS22, RNA in situ) PMID:14681479; (TS28, RNA in situ) PMID:16602821
- Chic1: (TS28, RNA in situ) PMID:16602821
- Col18a1 (collagen, type XVIII, alpha 1): (TS22, RNA in situ) PMID:14681479
- Acad8: (TS22, RNA in situ) PMID:14681479
- Ppfibp1: (TS28, RNA in situ) PMID:16602821
- Sst (somatostatin): (TS22, RNA in situ) PMID:14681479
- Abcg1: (TS22, RNA in situ) PMID:14681479
- Pcp2: (TS28, RNA in situ) PMID:16602821
- Abcc9 (ATP-binding cassette, sub-family C member 9): (TS22, RNA in situ) PMID:14681479
- Pld3: (TS22, RNA in situ) PMID:14681479
- Tmem50b: (TS22, RNA in situ) PMID:14681479
- Nfrkb: (TS22, RNA in situ) PMID:14681479
- Pdha2: (TS22, RNA in situ) PMID:14681479
- Ide: (TS22, RNA in situ) PMID:14681479
- Pcdh12: (TS28, RNA in situ) PMID:16602821
- Cpt1a: (TS22, RNA in situ) PMID:14681479
- Pde4dip: (TS22, RNA in situ) PMID:14681479
- Dok5: (TS28, RNA in situ) PMID:16602821
- Alms1: (TS28, RNA in situ) PMID:16602821
- Cnot6l: (TS28, western) PMID:21741365
- Cdc14a: (TS22, RNA in situ) PMID:14681479
- Zfp961: (TS28, RNA in situ) PMID:16602821
- Tgfbi: (TS28, RNA in situ) PMID:16602821
- Ca10: (TS22, RNA in situ) PMID:14681479
- Gsta4: (TS22, RNA in situ) PMID:14681479
- Bckdhb: (TS22, RNA in situ) PMID:14681479
- Neo1: (TS22, RNA in situ) PMID:14681479
- Jag2: (TS28, RNA in situ) PMID:16602821
- Btg1: (TS28, RNA in situ) PMID:16602821
- Slc27a3: (TS22, RNA in situ) PMID:14681479
- Thap6: (TS28, RNA in situ) PMID:16602821
- Cp (ceruloplasmin): (TS28, RNA in situ) PMID:16602821
- Calm2: (TS22, RNA in situ) PMID:14681479
- Tst: (TS22, RNA in situ) PMID:14681479
- Fars2: (TS22, RNA in situ) PMID:14681479
- Btg3: (TS28, RNA in situ) PMID:16602821; (TS22, RNA in situ) PMID:14681479
- Mki67: (TS22, RNA in situ) PMID:14681479
- Foxo3: (TS28, RNA in situ) PMID:16602821
- Polr3h: (TS22, RNA in situ) PMID:14681479
- Iars2: (TS22, RNA in situ) PMID:14681479
- Drosha: (TS28, RNA in situ) PMID:16602821
- Foxa1: (TS28, RNA in situ) PMID:16602821
- Mgat4b: (TS22, RNA in situ) PMID:14681479
- Slc16a14: (TS22, RNA in situ) PMID:14681479
- Por: (TS22, RNA in situ) PMID:14681479
- Gss (glutathione synthetase): (TS22, RNA in situ) PMID:14681479
- Myb: (TS22, RNA in situ) PMID:14681479; (TS28, RNA in situ) PMID:16602821
- Gria1: (TS22, RNA in situ) PMID:14681479
- Xcr1: (TS28, RNA in situ) PMID:16602821
- Galnt17: (TS22, RNA in situ) PMID:14681479
- Nos1: (TS22, RNA in situ) PMID:14681479; (TS26, immunohistochemistry) PMID:22262671; 2 more
- Parp2: (TS28, RNA in situ) PMID:16602821
- Ddah1: (TS22, RNA in situ) PMID:14681479
- Mecp2: (TS28, RNA in situ) PMID:16602821; (TS24, RT-PCR) PMID:15780747; 2 more
- Igf1: (TS22, RNA in situ) PMID:14681479; (TS28, RNA in situ) PMID:16602821
- Cnih3: (TS22, RNA in situ) PMID:14681479
- Trp53: (TS28, RNA in situ) PMID:16602821
- Mtpn: (TS22, RNA in situ) PMID:14681479
- Ppcdc: (TS22, RNA in situ) PMID:14681479
- Tagln3: (TS28, RNA in situ) PMID:16602821
- Chrnb3: (TS28, RNA in situ) PMID:16602821
- Vps26c: (TS22, RNA in situ) PMID:14681479
- Kcnab3: (TS28, RNA in situ) PMID:16602821
- Aldh1a3: (TS22, RNA in situ) PMID:14681479
- Mrps22: (TS28, RNA in situ) PMID:16602821
- Fubp3: (TS22, RNA in situ) PMID:14681479
- Phf3: (TS28, RNA in situ) PMID:16602821
- Slc12a5: (TS28, RNA in situ) PMID:16602821
- Efna3: (TS28, RNA in situ) PMID:16602821; (TS22, RNA in situ) PMID:14681479
- Wnt1: (TS28, RNA in situ) PMID:16602821
- Neurog2: (TS22, RNA in situ) PMID:14681479; (TS28, RNA in situ) PMID:16602821
- Elavl4: (TS28, RNA in situ) PMID:16602821
- Dgcr2: (TS28, RT-PCR) PMID:14614146; (TS28, RNA in situ) PMID:16602821
- Fmo3: (TS28, RNA in situ) PMID:16602821
- Ghr: (TS28, RNA in situ) PMID:16602821
- Rps27: (TS28, RNA in situ) PMID:16602821
- Abcc5 (ATP-binding cassette, sub-family C member 5): (TS22, RNA in situ) PMID:14681479
- Chrna3: (TS28, RNA in situ) PMID:16602821
- Adcy9: (TS22, RNA in situ) PMID:14681479
- Ephb2: (TS28, RNA in situ) PMID:16602821; (TS22, RNA in situ) PMID:14681479
- App (amyloid beta precursor protein): (TS22, RNA in situ) PMID:14681479
- Setmar: (TS22, RNA in situ) PMID:14681479
- Csnk2a2: (TS22, RNA in situ) PMID:14681479
- Fam3c: (TS28, immunohistochemistry) PMID:27256505
- Crat: (TS22, RNA in situ) PMID:14681479
- Ccr8: (TS28, RNA in situ) PMID:16602821
- Etv5 (ets variant 5): (TS28, RNA in situ) PMID:16602821
- Rtn2: (TS22, RNA in situ) PMID:14681479; (TS28, RNA in situ) PMID:16602821
- Agbl1: (TS28, RNA in situ) PMID:16602821
- Cryzl1: (TS22, RNA in situ) PMID:14681479
- H2bc4: (TS22, RNA in situ) PMID:14681479
- Nrip1: (TS28, RNA in situ) PMID:16602821; (TS22, RNA in situ) PMID:14681479
- Mpdz (multiple PDZ domain crumbs cell polarity complex component): (TS28, RNA in situ) PMID:16602821
- Acot3: (TS22, RNA in situ) PMID:14681479
- Tnc: (TS28, RNA in situ) PMID:16602821
- Fgf8: (TS22, RNA in situ) PMID:14681479
- Atoh1: (TS28, RNA in situ) PMID:16602821
- Plcxd2: (TS28, RNA in situ) PMID:16602821
- Bco1: (TS22, RNA in situ) PMID:14681479
- Rundc1 (RUN domain containing 1): (TS28, RNA in situ) PMID:16602821
- Casp8: (TS28, RNA in situ) PMID:16602821
- Dll1: (TS28, RNA in situ) PMID:16602821; (TS22, RNA in situ) PMID:14681479
- Trmt9b: (TS28, RNA in situ) PMID:16602821
- Nudt21: (TS22, RNA in situ) PMID:14681479; (TS28, RNA in situ) PMID:16602821
- Shroom1: (TS22, RNA in situ) PMID:14681479
- Rac1: (TS28, RNA in situ) PMID:16602821
- Slc1a1: (TS28, RNA in situ) PMID:16602821
- Slc35c1: (TS22, RNA in situ) PMID:14681479
- Dusp7: (TS22, RNA in situ) PMID:14681479
- Wnt5b: (TS28, RNA in situ) PMID:16602821
- Erh: (TS22, RNA in situ) PMID:14681479
- Pou3f3: (TS22, RNA in situ) PMID:14681479
- Ntrk2: (TS28, RNA in situ) PMID:16602821
- Kif18a: (TS28, RNA in situ) PMID:16602821
- Grm8: (TS28, RNA in situ) PMID:16602821
- Syt3: (TS22, RNA in situ) PMID:14681479
- Ifnar1: (TS22, RNA in situ) PMID:14681479; (TS28, RNA in situ) PMID:16602821
- Mettl22: (TS28, RNA in situ) PMID:16602821
- Gemin2: (TS28, RNA in situ) PMID:16602821
- Map4k3: (TS22, RNA in situ) PMID:14681479
- Pde6d: (TS22, RNA in situ) PMID:14681479
- Dok1: (TS28, RNA in situ) PMID:16602821
- Ywhah: (TS28, RNA in situ) PMID:16602821; (TS22, RNA in situ) PMID:14681479
- Bbs1: (TS28, RNA in situ) PMID:16602821
- Idh3a: (TS22, RNA in situ) PMID:14681479
- Cpz: (TS22, RNA in situ) PMID:14681479
- Pdhx: (TS22, RNA in situ) PMID:14681479
- Glrx2: (TS22, RNA in situ) PMID:14681479
- Pfkl: (TS22, RNA in situ) PMID:14681479
- Atp5if1: (TS28, RNA in situ) PMID:16602821
- Fgfr3: (TS22, RNA in situ) PMID:14681479; (TS28, RNA in situ) PMID:16602821
- Abcd3: (TS22, RNA in situ) PMID:14681479
- Suv39h1: (TS28, RNA in situ) PMID:16602821; (TS22, RNA in situ) PMID:14681479
- Ttr: (TS28, RNA in situ) PMID:16602821
- Fubp1 (far upstream element (FUSE) binding protein 1): (TS28, RNA in situ) PMID:16602821
- Hprt1: (TS28, RNA in situ) PMID:16602821; (TS22, RNA in situ) PMID:14681479
- Sox3: (TS22, RNA in situ) PMID:14681479
- Dusp9: (TS22, RNA in situ) PMID:14681479
- Ceacam14: (TS28, RNA in situ) PMID:16602821
- Edf1: (TS28, RNA in situ) PMID:16602821
- Chgb: (TS28, RNA in situ) PMID:16602821
- Ppp1r1b: (TS28, RNA in situ) PMID:16602821
- Rbp1: (TS28, RNA in situ) PMID:16602821
- Dusp18: (TS28, RNA in situ) PMID:16602821
- Trim44: (TS28, RNA in situ) PMID:16602821
- Msto1: (TS22, RNA in situ) PMID:14681479
- Hpgds: (TS22, RNA in situ) PMID:14681479
- Arvcf: (TS28, RT-PCR) PMID:14614146; (TS28, RNA in situ) PMID:16602821
- Uqcr10: (TS22, RNA in situ) PMID:14681479
- Sox9: (TS28, RNA in situ) PMID:16602821; (TS22, RNA in situ) PMID:14681479
- Dpf2: (TS28, RNA in situ) PMID:16602821; (TS22, RNA in situ) PMID:14681479
- Tube1 (tubulin, epsilon 1): (TS28, RNA in situ) PMID:16602821
- Hnrnpdl: (TS28, RNA in situ) PMID:16602821; (TS22, RNA in situ) PMID:14681479
- Cth: (TS22, RNA in situ) PMID:14681479
- Elmo3: (TS28, RNA in situ) PMID:16602821
- Avpr1b (arginine vasopressin receptor 1B): (TS28, RNA in situ) PMID:16602821
- Cdk11b: (TS22, RNA in situ) PMID:14681479
- Gck: (TS22, RNA in situ) PMID:14681479
- Dapk1: (TS28, RNA in situ) PMID:16602821
- Kcnab2: (TS28, RNA in situ) PMID:16602821
- Anxa5: (TS28, RNA in situ) PMID:16602821
- Adgrl1 (adhesion G protein-coupled receptor L1): (TS28, RNA in situ) PMID:16602821
- Tenm3: (TS22, RNA in situ) PMID:14681479
- Tspyl2: (TS28, RNA in situ) PMID:16602821
- Pde1c: (TS22, RNA in situ) PMID:14681479; (TS28, RNA in situ) PMID:16602821
- Ciita: (TS28, RNA in situ) PMID:16602821
- Tesk2: (TS22, RNA in situ) PMID:14681479
- Ap2b1: (TS28, RNA in situ) PMID:16602821; (TS22, RNA in situ) PMID:14681479
- Sfrp4: (TS22, RNA in situ) PMID:14681479
- Btbd8: (TS28, RNA in situ) PMID:16602821
- Mapk10: (TS28, RNA in situ) PMID:16602821
- Tbata: (TS28, RNA in situ) PMID:16602821
- Spcs2 (signal peptidase complex subunit 2 homolog (S. cerevisiae)): (TS22, RNA in situ) PMID:14681479
- Shc4: (TS24, RNA in situ) PMID:22948967
- Cyp27a1: (TS28, RNA in situ) PMID:16602821
- Pde4b: (TS22, RNA in situ) PMID:14681479
- Cxcl13: (TS28, RNA in situ) PMID:16602821
- 2410002F23Rik (RIKEN cDNA 2410002F23 gene): (TS28, RNA in situ) PMID:16602821
- Mapk8ip2: (TS22, RNA in situ) PMID:14681479
- Chrd (chordin): (TS22, RNA in situ) PMID:14681479; (TS28, RNA in situ) PMID:16602821
- Smc1a: (TS22, RNA in situ) PMID:14681479
- Ppm1e (protein phosphatase 1E (PP2C domain containing)): (TS28, RNA in situ) PMID:16602821
- Kif1b (kinesin family member 1B): (TS28, RNA in situ) PMID:16602821
- Usp14: (TS28, RNA in situ) PMID:16602821
- Nomo1: (TS28, RNA in situ) PMID:16602821
- Pcp4: (TS28, RNA in situ) PMID:16602821; (TS22, RNA in situ) PMID:14681479
- Phpt1: (TS22, RNA in situ) PMID:14681479
- Fgf17: (TS22, RNA in situ) PMID:14681479
- Dynll1: (TS28, RNA in situ) PMID:16602821
- Sema5a: (TS28, RNA in situ) PMID:16602821; (TS22, RNA in situ) PMID:14681479
- Acadl: (TS22, RNA in situ) PMID:14681479
- Cdh15: (TS28, RNA in situ) PMID:16602821
- Hacd3: (TS28, RNA in situ) PMID:16602821
- Zfp207: (TS28, RNA in situ) PMID:16602821
- Ckb (creatine kinase, brain): (TS28, RNA in situ) PMID:16602821; (TS22, RNA in situ) PMID:14681479
- Erdr1x: (TS28, RNA in situ) PMID:16602821
- Pold3: (TS22, RNA in situ) PMID:14681479; (TS28, RNA in situ) PMID:16602821
- Gtf3c2: (TS22, RNA in situ) PMID:14681479
- Unc13b: (TS28, RNA in situ) PMID:16602821
- Eci2 (enoyl-Coenzyme A delta isomerase 2): (TS22, RNA in situ) PMID:14681479
- Leng8: (TS28, RNA in situ) PMID:16602821
- S1pr5 (sphingosine-1-phosphate receptor 5): (TS28, RNA in situ) PMID:16602821
- Ecel1: (TS28, RNA in situ) PMID:16602821
- Mir541: (TS27, RNA in situ) PMID:30578296
- Ly6k: (TS28, RNA in situ) PMID:16602821
- Cdk4: (TS22, RNA in situ) PMID:14681479; (TS28, RNA in situ) PMID:16602821
- Abcb7: (TS28, RNA in situ) PMID:16602821
- Rogdi: (TS28, RNA in situ) PMID:16602821
- Adar: (TS28, RNA in situ) PMID:16602821; (TS22, RNA in situ) PMID:14681479
- Cln3: (TS28, RNA in situ) PMID:16602821
- Onecut3: (TS22, RNA in situ) PMID:14681479
- Ccl7: (TS28, RNA in situ) PMID:16602821
